PMC3243745__F6
Homo sapiens, Harmonizome dataset PFOCR Pathway Figure Associations 2024

Metabolic pathways illustrating TCDD-elicited changes in the mouse (A) and rat (B) (Pathway Figure Optical Character Recognition, )

Study: PMC3243745
Link: https://pfocr.wikipathways.org/figures/PMC3243745__F6.html
Set type: pathway
Association: protein-pathway associations extracted from figures in published literature
Measurement: association by literature curation

Genes (16):
- GPD2 (glycerol-3-phosphate dehydrogenase 2)
- GPAT2 (glycerol-3-phosphate acyltransferase 2, mitochondrial)
- PAK1 (p21 (RAC1) activated kinase 1)
- LPIN2 (lipin 2)
- LIPC (lipase C, hepatic type)
- AIDA (axin interactor, dorsalization associated)
- CHDH (choline dehydrogenase)
- ALDOB (aldolase, fructose-bisphosphate B)
- GAPDH (glyceraldehyde-3-phosphate dehydrogenase)
- LPL (lipoprotein lipase)
- ALDOC (aldolase, fructose-bisphosphate C)
- CHKA (choline kinase alpha)
- PC (pyruvate carboxylase)
- PGP (phosphoglycolate phosphatase)
- PPIA (peptidylprolyl isomerase A)
- DGAT2 (diacylglycerol O-acyltransferase 2)
